Organism: Homo sapiens
Source: Enrichr library Jensen COMPARTMENTS
Set type: proteins located in a subcellular compartment
Resource: http://compartments.jensenlab.org/

Genes (32):
ADK, AGT, AGTR1, CARS1, CD248, CDC14A, CDC5L, CHAF1A, HGD, JAG2, KPNA1, KPNA2, KPNA3, MCM3, NTS, NTSR1, PLK1, POLI, RNF20, SCCPDH, SENP3, SIRT1, SIRT2, SLC17A1, SLC25A33,
STAC3, TAB1, TAB2, TAB3, TFIP11, UPF1, UPF2

Set: RENT complex
